Organism: Homo sapiens
Source: Harmonizome dataset Pathway Commons Protein-Protein Interactions
Set type: interacting protein
Association: protein-protein associations from low-throughput or high-throughput protein-protein interaction data
Measurement: association by data aggregation

Genes (398):
ACOT8, ADRM1, AGK, AKAP8L, ALDH18A1, ALG1, ALYREF, AP1G1, APOBEC3C, ASPH, ATL3, ATP1A1, ATP2A2, ATP5F1A, ATP5F1C, ATP5MF, ATP5MK, ATP5PO, ATXN10, AURKB, AZU1, BAG2, BAG5, BANF1, BCAP31,
BSG, CAB39, CAD, CAND1, CANX, CCDC85C, CCT2, CCT3, CCT4, CCT5, CCT6A, CDC34, CDC42EP1, CDIPT, CEPT1, CFL1, CHCHD4, CHD4, CIRBP, CLN6, CLPP, CLPX, CMSS1, CNBP, COPA,
COPB1, COPG2, COXFA4, CPNE1, CRCP, CTSG, CUL1, CUL2, CUL3, CYB5R3, DARS1, DDB1, DDOST, DDX6, DNAJA1, DNAJA2, DNAJA4, DNAJB1, DNAJB11, DNAJC9, DPM1, ECPAS, EIF3B, EIF3H, EIF3I,
ELAVL1, ELOC, EMC1, EMD, ENDOD1, EPB41, EPRS1, ERLEC1, ERP44, ESYT2, FAF2, FANCI, FAR1, FKBP4, FKBP5, FKBP8, FLOT1, FOXK1, FOXK2, FTSJ3, G3BP1, G3BP2, GANAB, GATAD2A, GCDH,
GCN1, GFER, GLG1, GLUD1, GTF3C1, GTF3C3, GTF3C5, GTF3C6, H1-10, H1-5, H2BC1, H4C6, HACD3, HADHA, HAX1, HEATR1, HIGD1A, HLA-B, HMGB1, HMGB2, HNRNPA0, HNRNPA2B1, HNRNPAB, HNRNPC, HNRNPD,
HNRNPDL, HNRNPF, HNRNPH1, HNRNPM, HNRNPU, HSD17B12, HSF1, HSF2, HSF4, HSPA1B, HSPA4, HSPA4L, HSPA8, HSPBP1, HSPH1, HUWE1, HYOU1, IARS1, IFIH1, ILF2, IMMT, IMPDH2, IPO7, IRS4, IST1,
KBTBD7, KDELR2, KLF11, KPNA2, L1RE1, LAGE3, LARS1, LETM1, LIG3, LLGL1, LLGL2, LMAN1, LYPLAL1, LYZ, LZTR1, MAD2L1, MAGED1, MAGED2, MAIP1, MARS1, MAT2A, MBD3, MDM2, MGME1, MICOS13,
MLF2, MNDA, MOB4, MPG, MSH2, MTA1, MTA2, MTHFD2, MYO15A, NAP1L1, NAP1L4, NDUFA8, NGLY1, NRF1, NUCLEOLIN, NUDC, NUP205, NUP93, OSBPL8, OSGEP, PABPC1, PABPC4, PARD6B, PARD6G, PARP1,
PCBP2, PCNA, PELO, PGRMC1, PHB1, PHB2, PI4KA, PIP4K2A, POLDIP2, POLG, POLR1C, POLR2H, POLR3A, POLR3B, POLR3C, POLR3F, PPP2CA, PPP2R5C, PPP2R5E, PPP6C, PPP6R3, PRKCI, PRKCSH, PRKCZ, PRKDC,
PRPF8, PSMC2, PSMC5, PSMD3, PURA, PURB, RAB1B, RAB7A, RABEP1, RABGAP1, RAD18, RAD51, RALY, RARS1, RBBP7, RBM28, RBMS1, RCN2, RECQL, RER1, RFC1, RFC2, RFC3, RFC4, RFC5,
RHBDD2, RHOC, RNASE3, RPA1, RPA3, RPL13, RPL18, RPL21, RPL23, RPL24, RPL29, RPL3, RPL31, RPL4, RPL5, RPL6, RPL7, RPLP0, RPLP1, RPN1, RPN2, RPS10, RPS11, RPS15A, RPS24,
RPS25, RPS27, RPS3, RPS4X, RPS6, RPS7, RPS8, RSL1D1, RUVBL1, RUVBL2, S100A11, SCO2, SDF2L1, SDF4, SDHA, SEC22B, SEC61A1, SEC61B, SEC62, SEL1L, SESTD1, SF3B1, SF3B3, SF3B4, SLC16A1,
SLC1A5, SLC25A1, SLC25A10, SLC25A11, SLC25A12, SLC25A13, SLC25A19, SLC25A21, SLC25A22, SLC25A3, SLC25A33, SLC25A4, SLC25A6, SLC2A1, SLC39A7, SLC3A2, SLC7A5, SMC3, SMC4, SNRPA, SNRPA1, SNRPF, SPAG5, SPCS2, SPCS3,
SPTLC1, SQSTM1, SRP14, SRP9, SRPRB, SSB, SSBP1, SSR1, SSR3, SSR4, STAT1, STAT2, STAT3, STIP1, STT3A, STUB1, SUB1, SUGT1, SUMO2, SURF4, TARBP1, TARS2, TCP1, TECR, TFAM,
THOC2, TIMM23, TIMM50, TIMM8A, TIMM8B, TIMMDC1, TMED10, TMEM33, TMEM38B, TMPO, TOMM22, TOMM40, TOMM70, TOP1, TP53, TRAFD1, TRAP1, TRIM28, TUBA1A, TUBA1B, TUBA1C, TUBB2B, TUBB3, TUBB4A, TUBB4B,
TUBB6, TUBG1, U2AF2, UBC, UBE2S, UGGT1, USP7, VAPA, VCP, VDAC1, VIM, VTI1A, WDR6, WIPI2, XPO1, XPO5, XPOT, XRCC1, XRCC5, XRCC6, YBX1, YME1L1, ZCCHC3

Set: TIMM13
translocase of inner mitochondrial membrane 13 homolog (yeast). This gene encodes a member of the evolutionarily conserved TIMM (translocase of inner mitochondrial membrane) family of proteins that function as chaperones in the import of proteins from the cytoplasm into the mitochondrial inner membrane. Proteins of this family play a role in collecting substrate proteins from the translocase of the outer mitochondrial membrane (TOM) complex and delivering them to either the sorting and assembly machinery in the outer mitochondrial membrane (SAM) complex or the TIMM22 complex in the inner mitochondrial membrane. The encoded protein and the translocase of mitochondrial inner membrane 8a protein form a 70 kDa complex in the intermembrane space. [provided by RefSeq, Jul 2013] (NCBI Entrez Gene Database, 26517)
Link: http://www.ncbi.nlm.nih.gov/gene/26517
